brachydactyly type C
Rattus norvegicus, Rat Genome Database disease ontology annotations

A brachydactyly characterized by rachymesophalangy of the index, middle and little fingers, hyperphalangy of the index and middle finger, and shortening of the 1st metacarpal that has material basis in heterozygous mutation in the GDF5 gene on chromosome 20q11.

Identifier: DOID:0110970
Synonyms: BDC; brachydactyly, Haws type
Parent terms: is a brachydactyly; is a autosomal dominant disease
Evidence codes: ISO sequence orthology; ISS sequence or structural similarity

Genes annotated directly (1):
- Gdf5 (growth differentiation factor 5): ISO from CTD; ISO from OMIM; ISO from ClinVar PMID:12121354; 4 more
